BIRC8 (Homo sapiens): relations recorded in curated interaction databases

BIRC8 interacts with CASP9 (IntAct/BioGRID/HPRD) [PMID 11390657, 25416956, 28514442, 32296183, 33961781]; CDK19 (BioGRID) [PMID 28514442, 33961781]; DAXX (BioGRID) [PMID 33961781]; DHX16 (BioGRID) [PMID 33961781]; DHX38 (BioGRID) [PMID 33961781]; DIABLO (IntAct/BioGRID) [PMID 15485395, 26186194, 28514442, 33961781]; FAM107A (BioGRID) [PMID 28604741]; FYN (BioGRID) [PMID 33961781]; GLUD1 (IntAct/BioGRID) [PMID 26186194, 28514442, 33961781]; HTRA2 (IntAct/BioGRID) [PMID 26186194, 28514442, 33961781]; IKBIP (BioGRID) [PMID 33961781]; LIMCH1 (BioGRID) [PMID 33961781]; MAGED1 (IntAct/BioGRID) [PMID 25416956]; MTMR4 (BioGRID) [PMID 33961781]; PLEKHN1 (IntAct) [PMID 29433439]; PPFIBP1 (BioGRID) [PMID 33961781]; RALBP1 (BioGRID) [PMID 33961781]; RIOK2 (BioGRID) [PMID 33961781]; TMOD1 (BioGRID) [PMID 33961781]; TNPO2 (BioGRID) [PMID 32296183]; UBE2D1 (IntAct/BioGRID) [PMID 19549727]; UBE2D2 (IntAct/BioGRID) [PMID 19549727]; UBE2D3 (IntAct/BioGRID) [PMID 19549727]; UBE2D4 (IntAct/BioGRID) [PMID 19549727]; UBE2E1 (IntAct/BioGRID) [PMID 19549727].
BIRC8 interacts with UBE2G2 (IntAct/BioGRID) [PMID 19690564]; UBE2K (IntAct/BioGRID) [PMID 19549727, 32814053]; UBE2N (IntAct/BioGRID) [PMID 19549727]; UBE2V1 (IntAct/BioGRID) [PMID 19549727]; UBE2W (IntAct/BioGRID) [PMID 19549727]; XIAP (IntAct/BioGRID) [PMID 26186194, 28514442, 33961781].